# Ectopia Lentis, Spontaneous Filtering Blebs, and Craniofacial Dysmorphism

Organism: Homo sapiens
Source: Rat Genome Database disease ontology annotations
Evidence codes: EXP inferred from experiment; IAGP association of genotype and phenotype

Traboulsi syndrome is characterized by dislocated crystalline lenses and anterior segment abnormalities in association with a distinctive facies involving flat cheeks and a beaked nose. Some affected individuals develop highly unusual nontraumatic conjunctival cysts (filtering blebs), presumably caused by abnormal thinning of the sclera. FDLAB is caused by homozygous mutation in the ASPH gene on chromosome 8q12. (OMIM)

Genes annotated directly (1):
- ASPH (aspartate beta-hydroxylase): EXP from CTD; IAGP from ClinVar; IAGP from OMIM; 2 more

Identifier: DOID:9000195
Synonyms: ASPH-related condition; facial dysmorphism, lens dislocation, anterior segment abnormalities, and spontaneous filtering blebs; FACIAL DYSMORPHISM-LENS DISLOCATION-ANTERIOR SEGMENT ABNORMALITIES-SPONTANEOUS FILTERING BLEBS SYNDROME; FDLAB; SHAWAF-TRABOULSI SYNDROME; Traboulsi syndrome
Parent terms: is a Ectopia Lentis; is a Craniofacial Abnormalities
